Synpolydactyly
Homo sapiens, Harmonizome dataset DISEASES Text-mining Gene-Disease Association Evidence Scores 2025

Set type: disease
Association: gene-disease associations from automated text-mining of biomedical literature
Measurement: association by text-mining

Genes (144):
- HOXD13 (homeobox D13)
- HOXA13 (homeobox A13)
- HOXD12 (homeobox D12)
- HOXD11 (homeobox D11)
- FBLN1 (fibulin 1)
- EVX2 (even-skipped homeobox 2)
- LMBR1 (limb development membrane protein 1)
- HOXD9 (homeobox D9)
- BHLHA9 (basic helix-loop-helix family member a9)
- GLI3 (GLI family zinc finger 3)
- PABPN1 (poly(A) binding protein nuclear 1)
- ZP2 (zona pellucida glycoprotein 2)
- HOXD1 (homeobox D1)
- HOXD8 (homeobox D8)
- ZIC2 (Zic family zinc finger 2)
- ARX (aristaless related homeobox)
- SHH (sonic hedgehog signaling molecule)
- FOXL2 (forkhead box L2)
- HOXD4 (homeobox D4)
- SLC25A21 (solute carrier family 25 member 21)
- ATXN10 (ataxin 10)
- HOXD3 (homeobox D3)
- HOXA11 (homeobox A11)
- RUNX2 (RUNX family transcription factor 2)
- EPHA7 (EPH receptor A7)
- LNPK (lunapark, ER junction formation factor)
- SOX3 (SRY-box transcription factor 3)
- CSTB (cystatin B)
- RASSF8 (Ras association domain family member 8)
- PHOX2B (paired like homeobox 2B)
- MSX2 (msh homeobox 2)
- HAND2 (heart and neural crest derivatives expressed 2)
- HOXC13 (homeobox C13)
- IHH (Indian hedgehog signaling molecule)
- ZNF277 (zinc finger protein 277)
- HOXD10 (homeobox D10)
- PITX1 (paired like homeodomain 1)
- DRGX (dorsal root ganglia homeobox)
- SAMD12 (sterile alpha motif domain containing 12)
- COL26A1 (collagen type XXVI alpha 1 chain)
- SALL1 (spalt like transcription factor 1)
- URB1 (URB1 ribosome biogenesis factor)
- TBP (TATA-box binding protein)
- FBLN2 (fibulin 2)
- ADAMTSL2 (ADAMTS like 2)
- JPH3 (junctophilin 3)
- ALDH1A2 (aldehyde dehydrogenase 1 family member A2)
- AFF2 (ALF transcription elongation factor 2)
- IQCE (IQ motif containing E)
- SHOX (SHOX homeobox)
- ATN1 (atrophin 1)
- HOXA9 (homeobox A9)
- TLX1 (T cell leukemia homeobox 1)
- HTT (huntingtin)
- DMBX1 (diencephalon/mesencephalon homeobox 1)
- ATXN7 (ataxin 7)
- STARD7 (StAR related lipid transfer domain containing 7)
- BBS9 (Bardet-Biedl syndrome 9)
- PPP2R2B (protein phosphatase 2 regulatory subunit Bbeta)
- FXN (frataxin)
- LRP12 (LDL receptor related protein 12)
- AKAP8 (A-kinase anchoring protein 8)
- CIAO3 (cytosolic iron-sulfur assembly component 3)
- ARMC9 (armadillo repeat containing 9)
- ADAMTS20 (ADAM metallopeptidase with thrombospondin type 1 motif 20)
- SALL3 (spalt like transcription factor 3)
- HOXB1 (homeobox B1)
- GDF5 (growth differentiation factor 5)
- ZNF141 (zinc finger protein 141)
- DLX2 (distal-less homeobox 2)
- DLX1 (distal-less homeobox 1)
- PAX9 (paired box 9)
- SH3BGRL3 (SH3 domain binding glutamate rich protein like 3)
- RILPL1 (Rab interacting lysosomal protein like 1)
- CNBP (CCHC-type zinc finger nucleic acid binding protein)
- TSLIG3C (tRNA splicing ligase complex subunit 3C)
- FBN2 (fibrillin 2)
- NUP98 (nucleoporin 98 and 96 precursor)
- MFHAS1 (multifunctional ROCO family signaling regulator 1)
- ATXN2 (ataxin 2)
- GLI1 (GLI family zinc finger 1)
- SFRP2 (secreted frizzled related protein 2)
- NOTCH2NLA (notch 2 N-terminal like A)
- TWNK (twinkle mtDNA helicase)
- TBX1 (T-box transcription factor 1)
- DAB1 (DAB adaptor protein 1)
- SOX9 (SRY-box transcription factor 9)
- ATXN1 (ataxin 1)
- ARHGAP31 (Rho GTPase activating protein 31)
- DLX6 (distal-less homeobox 6)
- NOTCH2NLC (notch 2 N-terminal like C)
- CACNA1A (calcium voltage-gated channel subunit alpha1 A)
- GJA1 (gap junction protein alpha 1)
- MAPKAPK5 (MAPK activated protein kinase 5)
- TCF4 (transcription factor 4)
- DMAP1 (DNA methyltransferase 1 associated protein 1)
- PRKX (protein kinase cAMP-dependent X-linked catalytic subunit)
- MSX1 (msh homeobox 1)
- HOXB9 (homeobox B9)
- MEIS1 (Meis homeobox 1)
- ATXN3 (ataxin 3)
- IFT57 (intraflagellar transport 57)
- GMNN (geminin DNA replication inhibitor)
- HOXA7 (homeobox A7)
- BMP4 (bone morphogenetic protein 4)
- STKLD1 (serine/threonine kinase like domain containing 1)
- VAX1 (ventral anterior homeobox 1)
- NOG (noggin)
- HOXB2 (homeobox B2)
- NEK4 (NIMA related kinase 4)
- FGF8 (fibroblast growth factor 8)
- ALX4 (ALX homeobox 4)
- BRD4 (bromodomain containing 4)
- C9orf72 (C9orf72-SMCR8 complex subunit)
- CNTLN (centlein)
- BBS10 (Bardet-Biedl syndrome 10)
- ERI1 (exoribonuclease 1)
- HMX2 (H6 family homeobox 2)
- WNT7A (Wnt family member 7A)
- EN1 (engrailed homeobox 1)
- UPK3A (uroplakin 3A)
- PTCH1 (patched 1)
- TP63 (tumor protein p63)
- CHST11 (carbohydrate sulfotransferase 11)
- GLIS1 (GLIS family zinc finger 1)
- FMR1 (fragile X messenger ribonucleoprotein 1)
- TBX4 (T-box transcription factor 4)
- DMPK (DM1 protein kinase)
- FREM2 (FRAS1 related extracellular matrix 2)
- DIP2B (DIP2 acetate--CoA ligase B (putative))
- LRRCC1 (leucine rich repeat and coiled-coil centrosomal protein 1)
- DVL2 (dishevelled segment polarity protein 2)
- SASS6 (SAS-6 centriolar assembly protein)
- HOXA3 (homeobox A3)
- ATP5MC3 (ATP synthase membrane subunit c locus 3)
- BBS1 (Bardet-Biedl syndrome 1)
- TRMU (tRNA mitochondrial 2-thiouridylase)
- HOXC8 (homeobox C8)
- BBS2 (Bardet-Biedl syndrome 2)
- DRD1 (dopamine receptor D1)
- HMX3 (H6 family homeobox 3)
- RPP25L (ribonuclease P/MRP subunit p25 like)
- SSPN (sarcospan)
- EFEMP1 (EGF-like fibulin extracellular matrix protein 1)
